Small cell carcinoma
Homo sapiens, miEAA, MNDR precursor

microRNAs (17):
hsa-let-7b, hsa-let-7c, hsa-let-7d, hsa-let-7e, hsa-let-7i, hsa-mir-100, hsa-mir-125b-1, hsa-mir-125b-2, hsa-mir-143, hsa-mir-145, hsa-mir-1827, hsa-mir-199a-1, hsa-mir-199a-2, hsa-mir-21, hsa-mir-29b-1, hsa-mir-29b-2, hsa-mir-34a
